Organism: Caenorhabditis elegans
Source: Gene Ontology annotations
Aspect: molecular function
Evidence codes: IBA biological aspect of ancestor

Genes annotated directly (1):
- bbs-1 (BBSome complex member BBS1): enables, IBA

GO term: patched binding
Binding to a patched (ptc) protein, a receptor for hedgehog proteins.
Identifier: GO:0005113
Synonyms: ptc binding
Parent terms: is a signaling receptor binding
